Tlk2
Mus musculus, miEAA, NPInter mature

microRNAs (5):
mmu-miR-1969, mmu-miR-26b-3p, mmu-miR-532-3p, mmu-miR-680, mmu-miR-700-3p
